Gene set: negative regulation of protein sumoylation
Species: Homo sapiens
Database: Harmonizome dataset GO Biological Process Annotations 2025
Description: Any process that stops, prevents, or reduces the frequency, rate or extent of the addition of SUMO groups to a protein. (Gene Ontology, GO_0033234)
Link: http://amigo.geneontology.org/amigo/term/GO:0033234
Set type: biological process
Association: gene-biological process associations from curated gene annotations
Measurement: association by literature curation

Genes (7):
- CAPN3 (calpain 3)
- CTNNB1 (catenin beta 1)
- FSCB (fibrous sheath CABYR binding protein)
- GNL3L (G protein nucleolar 3 like)
- MAGEA2 (MAGE family member A2)
- PARK7 (Parkinsonism associated deglycase)
- PIAS3 (protein inhibitor of activated STAT 3)
